# L-aspartate import across plasma membrane

Organism: Canis lupus familiaris
Source: Gene Ontology annotations
Aspect: biological process
Evidence codes: IBA biological aspect of ancestor; IEA electronic annotation; ISS sequence or structural similarity

The directed movement of L-aspartate from outside of a cell, across the plasma membrane and into the cytosol.

Genes annotated directly (5):
- SLC1A1 (solute carrier family 1 member 1): involved in, IEA
- SLC1A3 (solute carrier family 1 member 3): involved in, IEA
- SLC1A4 (solute carrier family 1 member 4): involved in, IEA
- SLC1A5 (solute carrier family 1 member 5): involved in, IBA; IEA
- SLC1A6 (solute carrier family 1 member 6): involved in, IEA; ISS

Identifier: GO:0140009
Parent terms: is a L-aspartate transmembrane transport; is a amino acid import across plasma membrane
